Organism: Homo sapiens
Source: Harmonizome dataset HMDB Metabolites of Enzymes
Set type: metabolite
Association: protein-metabolite associations by manual literature curation
Measurement: association by literature curation

Genes (34):
- CEL (carboxyl ester lipase)
- LPL (lipoprotein lipase)
- MGLL (monoglyceride lipase)
- CETP (cholesteryl ester transfer protein)
- SLC27A1 (solute carrier family 27 member 1)
- APOB (apolipoprotein B)
- LIPC (lipase C, hepatic type)
- LIPF (lipase F, gastric type)
- PNPLA4 (patatin like domain 4, phospholipase and triacylglycerol lipase)
- CES1 (carboxylesterase 1)
- LIPE (lipase E, hormone sensitive type)
- CPT2 (carnitine palmitoyltransferase 2)
- P4HB (prolyl 4-hydroxylase subunit beta)
- CPT1B (carnitine palmitoyltransferase 1B)
- APOA4 (apolipoprotein A4)
- PNLIPRP2 (pancreatic lipase related protein 2 (gene/pseudogene))
- CPT1A (carnitine palmitoyltransferase 1A)
- PNPLA3 (patatin like domain 3, 1-acylglycerol-3-phosphate O-acyltransferase)
- APOA5 (apolipoprotein A5)
- APOA1 (apolipoprotein A1)
- MOGAT2 (monoacylglycerol O-acyltransferase 2)
- APOE (apolipoprotein E)
- DGAT2 (diacylglycerol O-acyltransferase 2)
- LIPA (lipase A, lysosomal acid type)
- PNLIPRP1 (pancreatic lipase related protein 1)
- CD36 (CD36 molecule (CD36 blood group))
- MOGAT1 (monoacylglycerol O-acyltransferase 1)
- APOC3 (apolipoprotein C3)
- MOGAT3 (monoacylglycerol O-acyltransferase 3)
- PNLIP (pancreatic lipase)
- MTTP (microsomal triglyceride transfer protein)
- DGAT1 (diacylglycerol O-acyltransferase 1)
- PLB1 (phospholipase B1)
- LIPG (lipase G, endothelial type)

Gene list: TG(18:1(11Z)/24:0/20:2n6)
Link: http://www.hmdb.ca/metabolites/HMDB49206
